Organism: Mus musculus
Source: Gene Ontology annotations
Aspect: biological process
Evidence codes: IBA biological aspect of ancestor; IEA electronic annotation; IMP mutant phenotype; ISO sequence orthology

Genes annotated directly (6):
- Otud7a (OTU domain containing 7A): involved in, IBA
- Otud7b (OTU domain containing 7B): involved in, IBA
- Tnfaip3 (tumor necrosis factor, alpha-induced protein 3): involved in, IBA
- Usp28 (ubiquitin specific peptidase 28): involved in, ISO
- Usp9x (ubiquitin specific peptidase 9, X chromosome): involved in, IMP PMID:29626158; ISO
- Zranb1 (zinc finger, RAN-binding domain containing 1): involved in, IBA; IEA; ISO

GO term: protein deubiquitination involved in ubiquitin-dependent protein catabolic process
The removal of one or more ubiquitin groups from a protein as part of a process of ubiquitin-dependent protein catabolism.
Identifier: GO:0071947
Parent terms: is a protein deubiquitination; part of ubiquitin-dependent protein catabolic process
